# Congenital Pectus Carinatum

Organism: Homo sapiens
Source: Harmonizome dataset DisGeNET Gene-Disease Associations
Set type: disease
Association: gene-disease associations curated from genetic association studies
Measurement: genetic association by data aggregation from genome-wide association and other genetic association studies

Genes (136):
- A2ML1 (alpha-2-macroglobulin like 1)
- ACOX1 (acyl-CoA oxidase 1)
- ACTB (actin beta)
- AGA (aspartylglucosaminidase)
- AGRN (agrin)
- AKR1A1 (aldo-keto reductase family 1 member A1)
- ARSD (arylsulfatase D)
- ATAD3A (ATPase family AAA domain containing 3A)
- ATP7A (ATPase copper transporting alpha)
- ATRX (ATRX chromatin remodeler)
- AVP (arginine vasopressin)
- B4GALT7 (beta-1,4-galactosyltransferase 7)
- BGN (biglycan)
- BMP2 (bone morphogenetic protein 2)
- BRAF (B-Raf proto-oncogene, serine/threonine kinase)
- CBS (cystathionine beta-synthase)
- CDAN1 (codanin 1)
- CHAT (choline O-acetyltransferase)
- CHRM3 (cholinergic receptor muscarinic 3)
- COG4 (component of oligomeric golgi complex 4)
- COL11A2 (collagen type XI alpha 2 chain)
- COL13A1 (collagen type XIII alpha 1 chain)
- COL1A1 (collagen type I alpha 1 chain)
- COL2A1 (collagen type II alpha 1 chain)
- COL5A1 (collagen type V alpha 1 chain)
- COL5A2 (collagen type V alpha 2 chain)
- COL6A1 (collagen type VI alpha 1 chain)
- CREBBP (CREB binding lysine acetyltransferase)
- DNAJC21 (DnaJ heat shock protein family (Hsp40) member C21)
- DVL1 (dishevelled segment polarity protein 1)
- DVL3 (dishevelled segment polarity protein 3)
- DYM (dymeclin)
- EFL1 (elongation factor like GTPase 1)
- ELAVL2 (ELAV like RNA binding protein 2)
- EVC (EvC ciliary complex subunit 1)
- EVC2 (EvC ciliary complex subunit 2)
- FBN1 (fibrillin 1)
- FGF14 (fibroblast growth factor 14)
- FKBP10 (FKBP prolyl isomerase 10)
- FLNB (filamin B)
- FZD2 (frizzled class receptor 2)
- G6PC3 (glucose-6-phosphatase catalytic subunit 3)
- GLI3 (GLI family zinc finger 3)
- GNPTG (N-acetylglucosamine-1-phosphate transferase subunit gamma)
- GORAB (golgin, RAB6 interacting)
- GUSB (glucuronidase beta)
- GZF1 (GDNF inducible zinc finger protein 1)
- HBA1 (hemoglobin subunit alpha 1)
- HBA2 (hemoglobin subunit alpha 2)
- HNRNPH2 (heterogeneous nuclear ribonucleoprotein H2)
- HRAS (HRas proto-oncogene, GTPase)
- HSPG2 (heparan sulfate proteoglycan 2)
- HYOU1 (hypoxia up-regulated 1)
- IHH (Indian hedgehog signaling molecule)
- INPP5K (inositol polyphosphate-5-phosphatase K)
- KAT6B (lysine acetyltransferase 6B)
- KIF7 (kinesin family member 7)
- KRAS (KRas proto-oncogene, GTPase)
- LZTR1 (leucine zipper like post translational regulator 1)
- MAN1B1 (mannosidase alpha class 1B member 1)
- MAN2B1 (mannosidase alpha class 2B member 1)
- MARS2 (methionyl-tRNA synthetase 2, mitochondrial)
- MBTPS1 (membrane bound transcription factor peptidase, site 1)
- MBTPS2 (membrane bound transcription factor peptidase, site 2)
- MEGF8 (multiple EGF like domains 8)
- MFAP5 (microfibril associated protein 5)
- MME (membrane metalloendopeptidase)
- MRAS (muscle RAS oncogene homolog)
- MYO9A (myosin IXA)
- NALCN (sodium leak channel, non-selective)
- NEU1 (neuraminidase 1)
- NOTCH2 (notch receptor 2)
- NRAS (NRAS proto-oncogene, GTPase)
- NSD1 (nuclear receptor binding SET domain protein 1)
- NXN (nucleoredoxin)
- ORC1 (origin recognition complex subunit 1)
- PCGF2 (polycomb group ring finger 2)
- PIEZO2 (piezo type mechanosensitive ion channel component 2)
- PIGS (phosphatidylinositol glycan anchor biosynthesis class S)
- PLAA (phospholipase A2 activating protein)
- PLOD2 (procollagen-lysine,2-oxoglutarate 5-dioxygenase 2)
- PPIB (peptidylprolyl isomerase B)
- PPP1CB (protein phosphatase 1 catalytic subunit beta)
- PTHLH (parathyroid hormone like hormone)
- PTPN11 (protein tyrosine phosphatase non-receptor type 11)
- PYCR1 (pyrroline-5-carboxylate reductase 1)
- RAB33B (RAB33B, member RAS oncogene family)
- RAB3GAP2 (RAB3 GTPase activating non-catalytic protein subunit 2)
- RAF1 (Raf-1 proto-oncogene, serine/threonine kinase)
- RASA2 (RAS p21 protein activator 2)
- RIT1 (Ras like without CAAX 1)
- RNF135 (ring finger protein 135)
- ROR2 (ROR family WNT receptor 2)
- RPS6KA3 (ribosomal protein S6 kinase A3)
- RRAS (RAS related)
- SBDS (SBDS ribosome maturation factor)
- SCP2 (sterol carrier protein 2)
- SIL1 (SIL1 nucleotide exchange factor)
- SKI (SKI proto-oncogene)
- SLC18A3 (solute carrier family 18 member A3)
- SLC25A1 (solute carrier family 25 member 1)
- SLC2A10 (solute carrier family 2 member 10)
- SLC5A7 (solute carrier family 5 member 7)
- SMAD3 (SMAD family member 3)
- SMS (spermine synthase)
- SNAP25 (synaptosome associated protein 25)
- SOS1 (SOS Ras/Rac guanine nucleotide exchange factor 1)
- SOS2 (SOS Ras/Rho guanine nucleotide exchange factor 2)
- SOX5 (SRY-box transcription factor 5)
- SP7 (Sp7 transcription factor)
- SRP54 (signal recognition particle 54)
- SYT2 (synaptotagmin 2)
- TBCD (tubulin folding cofactor D)
- TBX2 (T-box transcription factor 2)
- TBX3 (T-box transcription factor 3)
- TCOF1 (treacle ribosome biogenesis factor 1)
- TGDS (TDP-glucose 4,6-dehydratase)
- TGFB3 (transforming growth factor beta 3)
- TGFBR1 (transforming growth factor beta receptor 1)
- TGFBR2 (transforming growth factor beta receptor 2)
- THRB (thyroid hormone receptor beta)
- TNFRSF11A (TNF receptor superfamily member 11a)
- TNFRSF11B (TNF receptor superfamily member 11b)
- TNNT1 (troponin T1, slow skeletal type)
- TRIP11 (thyroid hormone receptor interactor 11)
- TRPS1 (transcriptional repressor GATA binding 1)
- TRPV4 (transient receptor potential cation channel subfamily V member 4)
- UPF3B (UPF3B regulator of nonsense mediated mRNA decay)
- VAMP1 (vesicle associated membrane protein 1)
- VPS33A (VPS33A core subunit of CORVET and HOPS complexes)
- VPS37A (VPS37A subunit of ESCRT-I)
- WNT5A (Wnt family member 5A)
- WNT7A (Wnt family member 7A)
- ZDHHC9 (zDHHC palmitoyltransferase 9)
- ZEB2 (zinc finger E-box binding homeobox 2)
- ZNF292 (zinc finger protein 292)

Link: https://www.disgenet.org/browser/0/1/0/C0158731
